# GDP-fucose import into Golgi lumen

Organism: Gallus gallus
Source: Gene Ontology annotations
Aspect: biological process
Evidence codes: IBA biological aspect of ancestor; IEA electronic annotation

The directed movement of GDP-fucose into the Golgi lumen. GDP-fucose is a substance composed of fucose in glycosidic linkage with guanosine diphosphate.

Genes annotated directly (1):
- SLC35C1 (solute carrier family 35 member C1): involved in, IBA; IEA

Identifier: GO:0036085
Synonyms: GDP-fucose import into Golgi; GDP-fucose transport across Golgi membrane; GDP-fucose transport into Golgi lumen
Parent terms: is a GDP-fucose transmembrane transport; is a cytosol to Golgi apparatus transport
